Disease: Eales disease
Species: Homo sapiens
Database: DisGeNET, all sources
UMLS: C0271073
Class: Disease or Syndrome

Score below 0.1, mostly text-mined (9):
C3, CRP, HLA-A, HLA-B, HP, IL6, IL10, LGALS1, TNF
